# GO0070419 nonhomologous end joining complex

Organism: Homo sapiens
Source: miEAA, miRWalk GO mature

microRNAs (21):
hsa-miR-100-5p, hsa-miR-101-5p, hsa-miR-128-3p, hsa-miR-132-3p, hsa-miR-16-5p, hsa-miR-181b-5p, hsa-miR-193b-3p, hsa-miR-221-3p, hsa-miR-26b-5p, hsa-miR-324-3p, hsa-miR-326, hsa-miR-331-3p, hsa-miR-423-3p, hsa-miR-484, hsa-miR-505-3p, hsa-miR-615-3p, hsa-miR-671-5p, hsa-miR-7-5p, hsa-miR-766-3p, hsa-miR-877-3p, hsa-miR-941
